Organism: Homo sapiens
Source: Harmonizome dataset Sanger Dependency Map Cancer Cell Line Proteomics
Set type: cell line
Association: gene-cell line associations by differential expression of genes across cell lines
Measurement: protein expression by mass spectrometry

Higher abundance (95):
ADGRG1, ADI1, ADRM1, AKR1B10, AKR1C3, AKR1D1, ARMC8, AUP1, BRI3BP, CCDC126, CCDC91, CES1, CETN3, CHMP7, CLU, CMC2, CMTR1, COX5A, DIABLO, DNAJA2, DNAJA3, DNAJC12, DPY30, EPHX1, ETFA,
ETFB, FASTKD4, FIP1L1, G6PD, GATC, GCLM, GPT2, GSR, HAX1, HIP1R, HMGB3, HSD17B7, HSD17B8, HSPA13, HSPD1, HSPE1, HYDIN, ITPR2, KRAS, LOC105373961, LZTS3, MAFG, MCEE, ME1, MEA1,
MED4, MGAT5, MRPL12, MRPL37, MRPL53, MRPS35, MTHFD2, NDUFAB1, NDUFS8, NSF, NTHL1, NUFIP1, OCIAD1, OR52N2, PAXIP1, PCBD1, PDXDC1, PEX14, PGD, PLD2, PLS1, PRKCI, PVOP2, RBM45, RSRC1,
SFT2D3, SHTN1, SLC25A19, SMIM20, SNRPB2, SRXN1, STARD7, STK32C, STK38L, TBC1D13, TM7SF3, TMEM126B, UBXN4, UGDH, UGT1A6, UQCC2, VGF, XPO7, ZBTB48, ZNF638

Lower abundance (98):
ACTN2, AGO2, AK6, APBB1, ATP2C1, BLMH, C12orf43, CACNA1B, CADM4, CAPZA1, CAPZB, CDNF, CEP85, CNOT10, CTNNBL1, CTSZ, CYB5A, DCTN4, DDX39B, DENND4C, DHRS3, DIMT1, EIF1AD, EIF2B5, ELP3,
ERGIC1, FSCN1, FYTTD1, GBF1, GTF2A1, GTF2A2, HAO2, HDAC2, KDSR, KIF20A, KRT20, KRT84, LOC100129924, LOC101928572, LOC105376797, LYPLAL1, MAP2K2, MME, MTCL2, MYLK, MYOZ2, NDE1, NLE1, NPM1, NSL1,
NVL, PABPC3, PCNT, PRDM15, PRKAR1B, PRKDC, PSMG2, PTPRU, RHOA, RIPK1, RPL10, RPL14, RPL17, RPL18, RPL18A, RPL23, RPL27, RPL30, RPL37A, RPL4, RPL7, RPL7A, RPS15A, RPS16, RPS4X,
RPS6, SEC24A, SFXN3, SLC25A24, SLITRK4, SMAP2, SMYD5, SP100, SRPK1, SUPT16H, SV2A, TCF3, TMSB10, TNPO2, TPM4, UACA, WDR48, WDR74, YES1, YRDC, ZC3H7A, ZNF146, ZNF593

Gene set: BEN
Link: https://cellmodelpassports.sanger.ac.uk/passports/SIDM00990
